Organism: Homo sapiens
Source: Human Phenotype Ontology gene annotations

Genes with this phenotype in their diseases (1):
- EMILIN1 (elastin microfibril interfacer 1): arterial tortuosity-bone fragility syndrome (OMIM:620908, 1/1)

Phenotype: Postductal coarctation of the aorta
Narrowing or constriction of the aorta localized distal to the ductus arteriosus, i.e., to the postductal region of aortic arch.
Identifier: HP:0011647
Synonyms: Postductal aortic coarctation
Parent terms: is a Coarctation of the descending aortic arch
